Endothelial Cell Of Lymphatic vessel - Thoracic Thymus
Homo sapiens, Enrichr library HuBMAP ASCTplusB augmented 2022

Set type: marker genes of a cell type
Resource: https://hubmapconsortium.github.io/ccf-asct-reporter/

Genes (108):
- CAPN6 (calpain 6)
- ZNF225 (zinc finger protein 225)
- IL20RA (interleukin 20 receptor subunit alpha)
- PPBP (pro-platelet basic protein)
- TM4SF1 (transmembrane 4 L six family member 1)
- SIX1 (SIX homeobox 1)
- LAPTM5 (lysosomal protein transmembrane 5)
- TRIL (TLR4 interactor with leucine rich repeats)
- TFPI (tissue factor pathway inhibitor)
- SELE (selectin E)
- VIP (vasoactive intestinal peptide)
- KRT16P3 (keratin 16 pseudogene 3)
- SDC2 (syndecan 2)
- KRT15 (keratin 15)
- PRSS22 (serine protease 22)
- SCARA5 (scavenger receptor class A member 5)
- SOX18 (SRY-box transcription factor 18)
- NPY1R (neuropeptide Y receptor Y1)
- EDNRA (endothelin receptor type A)
- NES (nestin)
- CST1 (cystatin SN)
- CXCL12 (C-X-C motif chemokine ligand 12)
- SOD3 (superoxide dismutase 3)
- CDH5 (cadherin 5)
- PDZK1IP1 (PDZK1 interacting protein 1)
- CCL14 (C-C motif chemokine ligand 14)
- NTF3 (neurotrophin 3)
- FATE1 (fetal and adult testis expressed 1)
- HOXD3 (homeobox D3)
- STARD4 (StAR related lipid transfer domain containing 4)
- TEK (TEK receptor tyrosine kinase)
- EGFL6 (EGF like domain multiple 6)
- SERPINB4 (serpin family B member 4)
- TFF3 (trefoil factor 3)
- PI3 (peptidase inhibitor 3)
- CCL2 (C-C motif chemokine ligand 2)
- TACC2 (transforming acidic coiled-coil containing protein 2)
- CAVIN2 (caveolae associated protein 2)
- FOXN1 (forkhead box N1)
- MMRN1 (multimerin 1)
- FABP5 (fatty acid binding protein 5)
- ADAMTS5 (ADAM metallopeptidase with thrombospondin type 1 motif 5)
- ZNF765 (zinc finger protein 765)
- KRT19 (keratin 19)
- NUPR1 (nuclear protein 1, transcriptional regulator)
- SFRP1 (secreted frizzled related protein 1)
- PAX9 (paired box 9)
- HSPB8 (heat shock protein family B (small) member 8)
- RASSF10 (Ras association domain family member 10)
- DPT (dermatopontin)
- MXRA5 (matrix remodeling associated 5)
- KIF12 (kinesin family member 12)
- RP11-766F14.2
- IVL (involucrin)
- CCM2L (CCM2 like scaffold protein)
- CCL8 (C-C motif chemokine ligand 8)
- SERPINB3 (serpin family B member 3)
- CYB5B (cytochrome b5 type B)
- KRT16 (keratin 16)
- ZNF518B (zinc finger protein 518B)
- RAMP3 (receptor activity modifying protein 3)
- CXCL11 (C-X-C motif chemokine ligand 11)
- TMEM184C (transmembrane protein 184C)
- SPINK5 (serine peptidase inhibitor Kazal type 5)
- PROX1 (prospero homeobox 1)
- KRT75 (keratin 75)
- CDC50B (cell division cycle 50 P4-ATPase accessory subunit B)
- LUM (lumican)
- TCIM (transcriptional and immune response regulator)
- NTN4 (netrin 4)
- CCL13 (C-C motif chemokine ligand 13)
- SFTPA2 (surfactant protein A2)
- ZFP30 (ZFP30 zinc finger protein)
- PLAAT1 (phospholipase A and acyltransferase 1)
- GPIHBP1 (glycosylphosphatidylinositol anchored high density lipoprotein binding protein 1)
- SORCS2 (sortilin related VPS10 domain containing receptor 2)
- PTN (pleiotrophin)
- SLC17A8 (solute carrier family 17 member 8)
- KRT14 (keratin 14)
- NTS (neurotensin)
- KRT6A (keratin 6A)
- SFRP2 (secreted frizzled related protein 2)
- AC007325.2
- ADRA2C (adrenoceptor alpha 2C)
- DMRT2 (doublesex and mab-3 related transcription factor 2)
- FMO2 (flavin containing dimethylaniline monoxygenase 2)
- SOX17 (SRY-box transcription factor 17)
- FOXS1 (forkhead box S1)
- SPARCL1 (SPARC like 1)
- IGFBPL1 (insulin like growth factor binding protein like 1)
- CYP26B1 (cytochrome P450 family 26 subfamily B member 1)
- SIX2 (SIX homeobox 2)
- OR51E1 (olfactory receptor family 51 subfamily E member 1)
- ECSCR (endothelial cell surface expressed chemotaxis and apoptosis regulator)
- DSG1 (desmoglein 1)
- ACKR1 (atypical chemokine receptor 1 (Duffy blood group))
- PKP1 (plakophilin 1)
- CFC1 (cryptic, EGF-CFC family member 1)
- HS3ST6 (heparan sulfate-glucosamine 3-sulfotransferase 6)
- SLPI (secretory leukocyte peptidase inhibitor)
- REM1 (RRAD and GEM like GTPase 1)
- COX4I2 (cytochrome c oxidase subunit 4I2)
- NTF4 (neurotrophin 4)
- IGFBP3 (insulin like growth factor binding protein 3)
- PRIMA1 (proline rich membrane anchor 1)
- CCL21 (C-C motif chemokine ligand 21)
- APLNR (apelin receptor)
- SMOC2 (SPARC related modular calcium binding 2)
